APC-Cdc20 mediated degradation of Nek2A
Rattus norvegicus, Reactome, Enrichment Map gene sets

Identifier: R-RNO-179409.1
Note: members projected from human orthologs

Genes (24):
Ube2e1 Anapc1 Cdc20 Cdc23 Anapc10 Anapc15 Anapc16 Anapc2 Bub1b Ubc Rps27a Nek2l1 Mad2l1 Cdc16 Ubbl1 Ube2s Anapc4 Ubb Cdc26 Anapc5 Anapc7 Cdc27 Ube2d1 Ube2c
